Organism: Homo sapiens
Source: Harmonizome dataset GeneRIF Biological Term Annotations
Set type: biological term
Association: gene-biological term associations from literature-supported statements describing functions of genes
Measurement: association by literature curation

Genes (14):
- ACE (angiotensin I converting enzyme)
- ADRB2 (adrenoceptor beta 2)
- ANGPT2 (angiopoietin 2)
- ATP2C1 (ATPase secretory pathway Ca2+ transporting 1)
- COMT (catechol-O-methyltransferase)
- CRP (C-reactive protein)
- CYP2D6 (cytochrome P450 family 2 subfamily D member 6 (gene/pseudogene))
- HIF1A (hypoxia inducible factor 1 subunit alpha)
- HSPA1B (heat shock protein family A (Hsp70) member 1B)
- HSPA1L (heat shock protein family A (Hsp70) member 1 like)
- MDM2 (MDM2 proto-oncogene)
- NPPB (natriuretic peptide B)
- OPRM1 (opioid receptor mu 1)
- PTX3 (pentraxin 3)

Gene list: stay
